Gene set: TG(16:0/22:5(7Z,10Z,13Z,16Z,19Z)/22:5(7Z,10Z,13Z,16Z,19Z))
Species: Homo sapiens
Database: Harmonizome dataset HMDB Metabolites of Enzymes
Link: http://www.hmdb.ca/metabolites/HMDB44610
Set type: metabolite
Association: protein-metabolite associations by manual literature curation
Measurement: association by literature curation

Genes (34):
- APOA1 (apolipoprotein A1)
- APOA4 (apolipoprotein A4)
- APOA5 (apolipoprotein A5)
- APOB (apolipoprotein B)
- APOC3 (apolipoprotein C3)
- APOE (apolipoprotein E)
- CD36 (CD36 molecule (CD36 blood group))
- CEL (carboxyl ester lipase)
- CES1 (carboxylesterase 1)
- CETP (cholesteryl ester transfer protein)
- CPT1A (carnitine palmitoyltransferase 1A)
- CPT1B (carnitine palmitoyltransferase 1B)
- CPT2 (carnitine palmitoyltransferase 2)
- DGAT1 (diacylglycerol O-acyltransferase 1)
- DGAT2 (diacylglycerol O-acyltransferase 2)
- LIPA (lipase A, lysosomal acid type)
- LIPC (lipase C, hepatic type)
- LIPE (lipase E, hormone sensitive type)
- LIPF (lipase F, gastric type)
- LIPG (lipase G, endothelial type)
- LPL (lipoprotein lipase)
- MGLL (monoglyceride lipase)
- MOGAT1 (monoacylglycerol O-acyltransferase 1)
- MOGAT2 (monoacylglycerol O-acyltransferase 2)
- MOGAT3 (monoacylglycerol O-acyltransferase 3)
- MTTP (microsomal triglyceride transfer protein)
- P4HB (prolyl 4-hydroxylase subunit beta)
- PLB1 (phospholipase B1)
- PNLIP (pancreatic lipase)
- PNLIPRP1 (pancreatic lipase related protein 1)
- PNLIPRP2 (pancreatic lipase related protein 2 (gene/pseudogene))
- PNPLA3 (patatin like domain 3, 1-acylglycerol-3-phosphate O-acyltransferase)
- PNPLA4 (patatin like domain 4, phospholipase and triacylglycerol lipase)
- SLC27A1 (solute carrier family 27 member 1)
